extracellular matrix-cell signaling
Sus scrofa, Gene Ontology annotations

Any process that mediates the transfer of information between the extracellular matrix and a cell.

Identifier: GO:0035426
Synonyms: cell-extracellular matrix signalling; extracellular matrix-cell signalling
Parent terms: is a cell communication; is a signaling
Aspect: biological process
Evidence codes: IEA electronic annotation

Genes annotated directly (3):
- FER (FER tyrosine kinase): involved in, IEA
- LRP5 (LDL receptor related protein 5): involved in, IEA
- ME3 (malic enzyme 3): involved in, IEA
